Organism: Homo sapiens
Source: DisGeNET, all sources
Class: Neoplastic Process

Score below 0.1, mostly text-mined (49):
TP53, FLT3, RUNX1, MECOM, KMT2A, NUP98, CDKN2A, CDKN2B, CCR7, CSF3, CTNNA1, NQO1, DNMT1, EGR1, ETV6, GATA2, GFI1, GSTM1, GSTT1, HLA-C, HOXD@, HOXD13, CXCL8, CXCR2, IRF1,
KRAS, MSH2, NPM1, NRAS, ABCB1, SCT, TERT, GAB2, TRIB1, MRPL28, SUB1, KLRK1, TBC1D9, NXT1, RTEL1, CFC1, PRDM16, RMI1, PDCD1LG2, UHMK1, MIR21, KLRC4-KLRK1, H3P9, H3P10

Disease: acute myeloid leukemia with multilineage dysplasia following myelodysplastic syndrome
UMLS: C1332153
